Organism: Mus musculus
Source: MSigDB 2026.2.Mm, Mammalian Phenotype Ontology

Members (7):
Pgrmc1, Ehd2, Pon3, Selenov, Kdm3a, Rab18, Sln

Gene list: MP_INCREASED_WHITE_FAT_CELL_LIPID_DROPLET_SIZE
increase in the size of the single large lipid droplet or vacuole of white fat cells
Exact source: MP:0009121
